# positive regulation of transporter activity

Organism: Homo sapiens
Source: Harmonizome dataset GO Biological Process Annotations 2015
Set type: biological process

Any process that activates or increases the activity of a transporter. (Gene Ontology, GO_0032411)

Genes (55):
- ACTN2 (actinin alpha 2)
- ACTN4 (actinin alpha 4)
- ADRB1 (adrenoceptor beta 1)
- AKAP6 (A-kinase anchoring protein 6)
- AKAP9 (A-kinase anchoring protein 9)
- ANK2 (ankyrin 2)
- ANK3 (ankyrin 3)
- ASIC2 (acid sensing ion channel subunit 2)
- ATP1B1 (ATPase Na+/K+ transporting subunit beta 1)
- ATP1B2 (ATPase Na+/K+ transporting subunit beta 2)
- ATP1B3 (ATPase Na+/K+ transporting subunit beta 3)
- CFTR (CF transmembrane conductance regulator)
- CHP1 (calcineurin like EF-hand protein 1)
- CRACR2A (calcium release activated channel regulator 2A)
- CTSS (cathepsin S)
- DMD (dystrophin)
- DRD4 (dopamine receptor D4)
- GAL (galanin and GMAP prepropeptide)
- GALR2 (galanin receptor 2)
- GLRX (glutaredoxin)
- GSTM2 (glutathione S-transferase mu 2)
- GSTO1 (glutathione S-transferase omega 1)
- HAP1 (huntingtin associated protein 1)
- HTT (huntingtin)
- IKBKB (inhibitor of nuclear factor kappa B kinase subunit beta)
- JPH2 (junctophilin 2)
- KCNJ11 (potassium inwardly rectifying channel subfamily J member 11)
- KMT2A (lysine methyltransferase 2A)
- NEDD4L (NEDD4 like E3 ubiquitin protein ligase)
- NKX2-5 (NK2 homeobox 5)
- NLGN3 (neuroligin 3)
- NOS1AP (nitric oxide synthase 1 adaptor protein)
- NPPA (natriuretic peptide A)
- PARK7 (Parkinsonism associated deglycase)
- PKD2 (polycystin 2, transient receptor potential cation channel)
- PLCG2 (phospholipase C gamma 2)
- PON1 (paraoxonase 1)
- PRKCD (protein kinase C delta)
- RELN (reelin)
- RNF207 (ring finger protein 207)
- RYR2 (ryanodine receptor 2)
- S100A1 (S100 calcium binding protein A1)
- SGK1 (serum/glucocorticoid regulated kinase 1)
- SGK2 (serum/glucocorticoid regulated kinase 2)
- SHANK3 (SH3 and multiple ankyrin repeat domains 3)
- SLC9A1 (solute carrier family 9 member A1)
- STIM1 (stromal interaction molecule 1)
- STIM2 (stromal interaction molecule 2)
- SYNGR3 (synaptogyrin 3)
- TCAF1 (TRPM8 channel associated factor 1)
- TESC (tescalcin)
- TRDN (triadin)
- TRPC6 (transient receptor potential cation channel subfamily C member 6)
- WNK2 (WNK lysine deficient protein kinase 2)
- WNK3 (WNK lysine deficient protein kinase 3)

Link: http://amigo.geneontology.org/amigo/term/GO:0032411
